Organism: Homo sapiens
Source: DisGeNET, all sources
Class: Finding

Score 0.1 to 0.3 (30):
APOB, ATP5F1D, NKX2-5, FBN1, GATA4, GATA6, KCNQ1, LDLR, SMAD6, MYH7, NOTCH1, PRKAR1A, PTPN11, RBBP8, SDHD, NR2F2, TRPS1, TTN, PLA2G6, LDLRAP1, KIDINS220, ABCG5, ABCG8, CRELD1, GNPTAB,
PYROXD1, TRIM8, GATA5, PCSK9, TTN-AS1

Score below 0.1, mostly text-mined (1):
SALL4

Disease: Heart murmur
UMLS: C0018808
